Organism: Mus musculus
Source: miEAA, GO Annotations indirect mature

microRNAs (123):
mmu-let-7b-5p, mmu-miR-1192, mmu-miR-122-5p, mmu-miR-124-3p, mmu-miR-1251-5p, mmu-miR-1264-3p, mmu-miR-129-1-3p, mmu-miR-129-2-3p, mmu-miR-129-5p, mmu-miR-134-5p, mmu-miR-136-5p, mmu-miR-146a-5p, mmu-miR-149-5p, mmu-miR-150-5p, mmu-miR-15a-5p, mmu-miR-15b-5p, mmu-miR-16-5p, mmu-miR-17-5p, mmu-miR-181a-5p, mmu-miR-185-5p, mmu-miR-186-5p, mmu-miR-1905, mmu-miR-1906, mmu-miR-1907, mmu-miR-1933-3p,
mmu-miR-195a-5p, mmu-miR-1971, mmu-miR-1981-5p, mmu-miR-199b-3p, mmu-miR-19b-3p, mmu-miR-1b-5p, mmu-miR-21a-3p, mmu-miR-22-5p, mmu-miR-223-3p, mmu-miR-23a-3p, mmu-miR-24-3p, mmu-miR-26a-5p, mmu-miR-297a-5p, mmu-miR-297b-3p, mmu-miR-298-5p, mmu-miR-301b-3p, mmu-miR-3059-5p, mmu-miR-3064-5p, mmu-miR-3067-5p, mmu-miR-3081-3p, mmu-miR-3085-3p, mmu-miR-3087-3p, mmu-miR-3090-3p, mmu-miR-30a-5p, mmu-miR-30b-5p,
mmu-miR-30c-5p, mmu-miR-30d-5p, mmu-miR-30e-5p, mmu-miR-3102-3p, mmu-miR-3110-5p, mmu-miR-322-5p, mmu-miR-324-3p, mmu-miR-329-3p, mmu-miR-340-5p, mmu-miR-344f-3p, mmu-miR-3470b, mmu-miR-3473a, mmu-miR-3473c, mmu-miR-3473d, mmu-miR-34a-5p, mmu-miR-34b-5p, mmu-miR-34c-5p, mmu-miR-361-5p, mmu-miR-362-3p, mmu-miR-375-3p, mmu-miR-376c-3p, mmu-miR-381-3p, mmu-miR-384-3p, mmu-miR-384-5p, mmu-miR-3969,
mmu-miR-409-3p, mmu-miR-425-5p, mmu-miR-466a-3p, mmu-miR-466b-3p, mmu-miR-466c-3p, mmu-miR-466d-3p, mmu-miR-466d-5p, mmu-miR-466e-3p, mmu-miR-466f-3p, mmu-miR-466i-3p, mmu-miR-466i-5p, mmu-miR-466k, mmu-miR-466l-5p, mmu-miR-466m-3p, mmu-miR-466n-3p, mmu-miR-466n-5p, mmu-miR-466o-3p, mmu-miR-466p-3p, mmu-miR-466q, mmu-miR-467f, mmu-miR-467g, mmu-miR-495-3p, mmu-miR-497a-5p, mmu-miR-501-3p, mmu-miR-5098,
mmu-miR-5101, mmu-miR-5125, mmu-miR-5127, mmu-miR-539-3p, mmu-miR-541-5p, mmu-miR-590-3p, mmu-miR-668-3p, mmu-miR-669b-5p, mmu-miR-669d-5p, mmu-miR-669f-3p, mmu-miR-674-5p, mmu-miR-692, mmu-miR-703, mmu-miR-706, mmu-miR-712-5p, mmu-miR-758-3p, mmu-miR-759, mmu-miR-764-3p, mmu-miR-7a-1-3p, mmu-miR-7a-2-3p, mmu-miR-7b-5p, mmu-miR-881-3p, mmu-miR-882

microRNA set: phospholipid binding (GO:0005543)
